# DEAFNESS, CONGENITAL, AND ADULT-ONSET PROGRESSIVE LEUKOENCEPHALOPATHY

Organism: Homo sapiens
Source: Rat Genome Database disease ontology annotations
Evidence codes: IAGP association of genotype and phenotype

An autosomal recessive complex neurodegenerative disorder characterized by congenital neurosensory deafness followed by onset of neurodegenerative symptoms, including pyramidal signs and cognitive decline, in young adulthood. Brain imaging shows diffuse white matter abnormalities affecting various brain regions, consistent with a progressive leukoencephalopathy.

Genes annotated directly (1):
- KARS1 (lysyl-tRNA synthetase 1): IAGP from ClinVar; IAGP from OMIM; IAGP from ClinVar PMID:25741868; 1 more

Identifier: DOID:9004489
Synonyms: congenital deafness and adult-onset progressive leukoencephalopathy; DEAPLE
Parent terms: is a Leukoencephalopathies; is a Deafness
